microRNA set: Hereditary breast carcinoma
Species: Homo sapiens
Database: miEAA, MNDR precursor

microRNAs (17):
- hsa-mir-141
- hsa-mir-15a
- hsa-mir-15b
- hsa-mir-16-1
- hsa-mir-195
- hsa-mir-200a
- hsa-mir-200b
- hsa-mir-200c
- hsa-mir-29a
- hsa-mir-29b-1
- hsa-mir-29c
- hsa-mir-30a
- hsa-mir-30b
- hsa-mir-30c-2
- hsa-mir-30d
- hsa-mir-30e
- hsa-mir-423
